microRNA set: Pkd1
Species: Mus musculus
Database: miEAA, miRTarBase mature

microRNAs (2):
- mmu-miR-200a-3p
- mmu-miR-200b-3p
